Organism: Candida parapsilosis CDC317
Source: Gene Ontology annotations
Aspect: molecular function
Evidence codes: IEA electronic annotation

Genes annotated directly (1):
- SEC20 (Sec20p): enables, IEA

GO term: SNAP receptor activity
Acting as a marker to identify a membrane and interacting selectively with one or more SNAREs on another membrane to mediate membrane fusion.
Identifier: GO:0005484
Synonyms: SNARE
Parent terms: is a protein-macromolecule adaptor activity; part of fusogenic activity
